Disease: congenital diaphragmatic hernia
Species: Xenopus laevis
Database: Alliance of Genome Resources disease annotations
Description: A diaphragm disease characterized by the lack of development of all or part of the diaphragm, which results in an abnormal opening that allows the stomach and intestines to move into the chest cavity and crowd the heart and lungs.
Identifier: DOID:3827
Synonyms: agenesis of hemidiaphragm; Bochdalek hernias; CDH; congenital diaphragmatic defect; congenital diaphragmatic defects; congenital diaphragmatic hernias
Parent terms: is a physical disorder; is a Congenital Abnormalities; is a Diaphragmatic Hernia
Child terms with annotated genes: Donnai-Barrow syndrome (1)
Evidence codes: IEA electronic annotation

Associated genes (10):
- aldh1a2.L (aldehyde dehydrogenase 1 family member A2 L homeolog): implicated via orthology, IEA based on ALDH1A2 (Hsa)
- aldh1a2.S (aldehyde dehydrogenase 1 family member A2 S homeolog): implicated via orthology, IEA based on ALDH1A2 (Hsa)
- frem1.L (FRAS1 related extracellular matrix 1 L homeolog): implicated via orthology, IEA based on FREM1 (Hsa)
- frem1l.L (FRAS1 related extracellular matrix 1 like L homeolog): implicated via orthology, IEA based on FREM1 (Hsa)
- myrf.L (myelin regulatory factor L homeolog): implicated via orthology, IEA based on MYRF (Hsa)
- myrf.S (myelin regulatory factor S homeolog): implicated via orthology, IEA based on MYRF (Hsa)
- pls3.L (plastin 3 L homeolog): implicated via orthology, IEA based on PLS3 (Hsa)
- pls3.S (plastin 3 S homeolog): implicated via orthology, IEA based on PLS3 (Hsa)
- zfpm2.L (zinc finger protein, FOG family member 2 L homeolog): implicated via orthology, IEA based on ZFPM2 (Hsa)
- zfpm2.S (zinc finger protein, FOG family member 2 S homeolog): implicated via orthology, IEA based on ZFPM2 (Hsa)

Further genes annotated to more specific terms (1):
- lrp2.L (LDL receptor related protein 2 L homeolog)
